# COVID-19 (part 2 of 2)

Organism: Homo sapiens
Source: Rat Genome Database disease ontology annotations
Evidence codes: EXP inferred from experiment; HEP high-throughput expression pattern; IAGP association of genotype and phenotype; IDA direct assay; IEP expression pattern; IMP mutant phenotype; ISO sequence orthology; ISS sequence or structural similarity

A Coronavirus infectious disease that is characterized by fever, cough and shortness of breath and that has material basis in Severe acute respiratory syndrome coronavirus 2 (SARS-CoV-2), a subtype of Betacoronavirus pandemicum.

Genes annotated directly, continued:
- ATP5F1C: HEP PMID:32228226
- AJM1: HEP PMID:32228226
- SELE: EXP from CTD PMID:35255492 | severity, IEP PMID:32458111
- SCARNA21: HEP PMID:32228226
- IGLV3-10: HEP PMID:32228226
- RORA-AS1: HEP PMID:32228226
- KCNQ1: HEP PMID:32228226
- ADAMTS2: HEP PMID:32228226
- PPARG: HEP PMID:32228226
- GADD45B: HEP PMID:32377375; HEP PMID:32407669
- TRCR1: HEP PMID:32377375
- LINC-PINT: HEP PMID:32228226
- NDUFAF1: HEP PMID:32228226
- MGAT4A (alpha-1,3-mannosyl-glycoprotein 4-beta-N-acetylglucosaminyltransferase A): HEP PMID:32228226
- NAGA: HEP PMID:32228226
- PPP1R15B: HEP PMID:32377375
- JCHAIN (joining chain of multimeric IgA and IgM): HEP PMID:32228226
- AC016831.1: HEP PMID:32228226
- IGKV3-7: HEP PMID:32228226
- MTHFD2: HEP PMID:32228226
- OVCH1-AS1: HEP PMID:32228226
- GNPDA1: HEP PMID:32228226
- LMO2: HEP PMID:32228226
- ANXA1: HEP PMID:32407669
- SAT1 (spermidine/spermine N1-acetyltransferase 1): HEP PMID:32377375; HEP PMID:32407669
- LINC02384: HEP PMID:32228226
- IGLV2-11 (immunoglobulin lambda variable 2-11): HEP PMID:32228226
- HPR: HEP PMID:32228226
- PTGDR2: HEP PMID:32228226
- RNF19B: HEP PMID:32407669
- KLRB1: HEP PMID:32228226
- AC008033.3: HEP PMID:32228226
- DTL: HEP PMID:32228226
- SIGLEC11: HEP PMID:32228226
- PRADX: HEP PMID:32228226
- IGLV1-41 (immunoglobulin lambda variable 1-41 (pseudogene)): HEP PMID:32228226
- PCK2: HEP PMID:32228226
- KIAA1958: HEP PMID:32228226
- HGF: HEP PMID:32228226 | severity, IEP PMID:32360286
- ANXA2P2: HEP PMID:32228226
- RAB11FIP5: HEP PMID:32228226
- HEATR4: HEP PMID:32228226
- RHOBTB3: HEP PMID:32228226
- TIPE2: HEP PMID:32228226
- NDUFAF3: HEP PMID:32228226
- TNFSF10: HEP PMID:32228226; HEP PMID:32407669
- SH3PXD2B: HEP PMID:32228226
- MB: severity, IEP PMID:32125452; IEP PMID:32406594
- IGHG2: HEP PMID:32228226
- TRIM7 (tripartite motif containing 7): HEP PMID:32228226
- AC089984.2: HEP PMID:32228226
- ASGR2: HEP PMID:32228226
- PDGFB: severity, IEP PMID:31986264
- PHLDA2: HEP PMID:32377375
- MACC1: HEP PMID:32228226
- IER3: HEP PMID:32377375
- OSMR: HEP PMID:32407669
- AL713852.1: HEP PMID:32228226
- SPR: HEP PMID:32228226
- SIGLEC17P: HEP PMID:32228226
- PGD (phosphogluconate dehydrogenase): HEP PMID:32228226
- CD163: HEP PMID:32228226
- PZP: HEP PMID:32228226
- IGLV9-49: HEP PMID:32228226
- SLC22A16: HEP PMID:32228226
- IGHV3-72: HEP PMID:32228226
- RHEBL1: HEP PMID:32228226
- MYC: HEP PMID:32377375
- CDKN3: HEP PMID:32228226
- SYN2: HEP PMID:32228226
- VPS25: HEP PMID:32228226
- MYO7A: HEP PMID:32228226
- TJP3: HEP PMID:32228226
- STEAP3: HEP PMID:32228226
- AC044849.1: HEP PMID:32228226
- MPDU1: HEP PMID:32228226
- ALB: severity, IEP PMID:32198776; IEP PMID:32427582
- STAC3: HEP PMID:32228226
- IL5RA: HEP PMID:32228226; HEP PMID:32407669
- LGALS1 (galectin 1): HEP PMID:32228226
- RGS1: HEP PMID:32407669
- CD1A (CD1a molecule): HEP PMID:32228226
- PTPRS: HEP PMID:32228226
- HLA-DQA2: HEP PMID:32228226
- E2F1: HEP PMID:32228226
- RNU1-1: HEP PMID:32228226
- CCL4 (C-C motif chemokine ligand 4): HEP PMID:32228226; HEP PMID:32407669; IEP PMID:32696007 | severity, IEP PMID:31986264; IEP PMID:32360286
- CLEC1B (C-type lectin domain family 1 member B): HEP PMID:32228226
- RGS16: HEP PMID:32228226
- NREP: HEP PMID:32228226
- ZNF600: HEP PMID:32228226
- KIR2DL1: HEP PMID:32228226
- IGHA1: HEP PMID:32228226
- UCP2: HEP PMID:32377375
- IGKV5-2: HEP PMID:32228226
- IGKV2-28: HEP PMID:32228226
- SNX10: HEP PMID:32407669
- TLR8 (toll like receptor 8): IEP PMID:33780352
- IGLV2-8: HEP PMID:32228226
- ANXA2: HEP PMID:32228226
- RNA5-8SP10: HEP PMID:32228226
- MRPL37: HEP PMID:32228226
- MAOA: HEP PMID:32228226
- GTSE1: HEP PMID:32228226
- TNFRSF1A: IAGP from ClinVar PMID:24033266
- IGKV1-33: HEP PMID:32228226
- RPL26L1: HEP PMID:32228226
- RPL10P19: HEP PMID:32228226
- FZD2 (frizzled class receptor 2): HEP PMID:32228226
- IGKV1-39: HEP PMID:32228226
- GSTT1: severity, IAGP PMID:32454047
- IFIT3: HEP PMID:32407669
- PBXIP1: HEP PMID:32228226
- MLF1 (myeloid leukemia factor 1): HEP PMID:32228226
- PSEN2: HEP PMID:32228226
- AKR1C3: HEP PMID:32228226
- IL18: HEP PMID:32228226; IEP PMID:32696007 | severity, IEP PMID:32360286
- PLA2G15: HEP PMID:32228226
- MZB1 (marginal zone B and B1 cell specific protein): HEP PMID:32228226
- AL359962.2: HEP PMID:32228226
- RETN: IEP PMID:32696007
- PADI2: HEP PMID:32228226
- P2RX4: HEP PMID:32228226
- TK2: HEP PMID:32228226
- AC058791.1: HEP PMID:32228226
- KPTN: HEP PMID:32228226
- SEC11A: HEP PMID:32228226
- HLA-DRB1: HEP PMID:32377375
- KY: HEP PMID:32228226
- AGAP1 (ArfGAP with GTPase domain, ankyrin repeat and PH domain 1): HEP PMID:32228226
- SLC16A8: HEP PMID:32228226
- IGHV3-49: HEP PMID:32228226
- NUF2: HEP PMID:32228226
- NINJ1 (ninjurin 1): HEP PMID:32407669
- METTL9 (methyltransferase 9, His-X-His N1(pi)-histidine): HEP PMID:32228226
- GPAT2P1: HEP PMID:32228226
- KIFC1: HEP PMID:32228226
- CIT: HEP PMID:32228226
- VSIG10L: HEP PMID:32228226
- IGKV3D-20: HEP PMID:32228226
- ST8SIA6: HEP PMID:32228226
- TMPRSS2: EXP from CTD PMID:32142651
- IGLV2-28 (immunoglobulin lambda variable 2-28 (pseudogene)): HEP PMID:32228226
- NLN: HEP PMID:32228226
- CEP78: HEP PMID:32228226
- FGFBP2: HEP PMID:32377375
- PTPRO: HEP PMID:32228226
- OCRL: HEP PMID:32228226
- CDK5: HEP PMID:32228226
- KLRG1: HEP PMID:32228226
- C1orf162: HEP PMID:32228226
- TSPYL1: HEP PMID:32228226
- AC026748.1: HEP PMID:32228226
- GALNT2: HEP PMID:32228226
- PGM2: HEP PMID:32228226
- KCNE1: HEP PMID:32228226
- NUAK1: HEP PMID:32228226
- IFNGR2: HEP PMID:32407669
- ATP5F1B (ATP synthase F1 subunit beta): HEP PMID:32228226
- UAP1L1: HEP PMID:32228226
- ZNF683: HEP PMID:32377375
- TXNIP: HEP PMID:32377375
- AC010168.2: HEP PMID:32228226
- AL022322.1: HEP PMID:32228226
- KIF23: HEP PMID:32228226
- Z93241.1: HEP PMID:32228226
- FCRL5: HEP PMID:32228226
- AC138207.4: HEP PMID:32228226
- CDHR3: HEP PMID:32228226
- IGKV1D-13: HEP PMID:32228226
- MRPL15: HEP PMID:32228226
- IGLV3-21: HEP PMID:32228226
- CHST13: HEP PMID:32228226
- AC138207.9: HEP PMID:32228226
- CALM2: HEP PMID:32377375
- C1QC: HEP PMID:32228226
- NCR3: HEP PMID:32228226
- OSM: HEP PMID:32407669
- CD163L1: HEP PMID:32228226
- LMNB1: HEP PMID:32228226
- EGR3: HEP PMID:32228226
- HADHB: HEP PMID:32228226
- PLG (plasminogen): treatment, IDA PMID:32275753
- GLI1 (GLI family zinc finger 1): HEP PMID:32228226
- TSPOAP1: HEP PMID:32228226
- RNA5-8SN1: HEP PMID:32228226
- OPTN: HEP PMID:32407669
- AC016957.2: HEP PMID:32228226
- CD180: HEP PMID:32228226
- MIB2: HEP PMID:32228226
- IGHJ3: HEP PMID:32228226
- IGLV1-40: HEP PMID:32228226
- STARD13: HEP PMID:32228226
- RNASE2CP: HEP PMID:32228226
- IGLV2-18 (immunoglobulin lambda variable 2-18): HEP PMID:32228226
- SH2D4A: HEP PMID:32228226
- VSIG4: HEP PMID:32228226
- LINC02084: HEP PMID:32228226
- IGLV7-46 (immunoglobulin lambda variable 7-46): HEP PMID:32228226
- PHACTR1: HEP PMID:32377375
- SMCHD1: HEP PMID:32407669
- IFI44: HEP PMID:32228226
- ALOX15B: HEP PMID:32228226
- IFNB1: treatment, IDA PMID:32401715
- CDC45: HEP PMID:32228226
- IGHV3-53: HEP PMID:32228226
- FGF2 (fibroblast growth factor 2): severity, IEP PMID:31986264
- CTAGE9: HEP PMID:32228226
- KANK3 (KN motif and ankyrin repeat domains 3): HEP PMID:32228226
- ATP5MC3 (ATP synthase membrane subunit c locus 3): HEP PMID:32228226
- ADAP2: HEP PMID:32228226
- NT5DC2: HEP PMID:32228226
- STAT1 (signal transducer and activator of transcription 1): HEP PMID:32407669
- NCAPG: HEP PMID:32228226
- PRRT4: HEP PMID:32228226
- NDUFB5: HEP PMID:32228226
- CCL27: severity, IEP PMID:32360286
- SLC39A11: HEP PMID:32228226
- FMR1: HEP PMID:32407669
- SLAMF7: HEP PMID:32407669
- PIM1: HEP PMID:32377375
- FP236383.4: HEP PMID:32228226
- CXCL6: HEP PMID:32407669
- FLVCR2: HEP PMID:32228226
- NAP1L2: HEP PMID:32228226
- AMPH: HEP PMID:32228226
- ZBTB20-AS1 (ZBTB20 antisense RNA 1): HEP PMID:32228226
- EXO1 (exonuclease 1): HEP PMID:32228226
- CCN3: HEP PMID:32228226
- AL139384.1: HEP PMID:32228226
- FGD2: HEP PMID:32228226
- ZNF366: HEP PMID:32228226
- HERC2P4: HEP PMID:32228226
- CDC42EP3-AS1: HEP PMID:32228226
- AC009133.3: HEP PMID:32228226
- RN7SL5P: HEP PMID:32228226
- FABP5P7: HEP PMID:32228226
- TNFAIP3: HEP PMID:32377375
- IRF7: HEP PMID:32407669
- S1PR1: HEP PMID:32377375
- COL18A1 (collagen type XVIII alpha 1 chain): HEP PMID:32228226
- TSPO: HEP PMID:32228226
- SLC1A7: HEP PMID:32228226
- ZNF91: HEP PMID:32228226
- POLQ (DNA polymerase theta): HEP PMID:32228226
- SPAG5 (sperm associated antigen 5): HEP PMID:32228226
- SCD: HEP PMID:32228226
- FOSB: HEP PMID:32377375
- FLT3: HEP PMID:32228226
- F5: HEP PMID:32228226
- PAX8-AS1: HEP PMID:32228226
- PLEKHN1: HEP PMID:32228226
- IGHV1-24: HEP PMID:32228226
- MUC1: EXP from CTD PMID:35255492
- ELF1: HEP PMID:32407669
- FAH: HEP PMID:32228226
- IGLV2-23: HEP PMID:32228226
- TROAP: HEP PMID:32228226
- CLCF1 (cardiotrophin like cytokine factor 1): HEP PMID:32228226
- IGLV2-34: HEP PMID:32228226
- DENND1B (DENN domain containing 1B): HEP PMID:32407669
- CAMP: HEP PMID:32228226
- LYN: HEP PMID:32407669
- LINC00482: HEP PMID:32228226
- NCALD: HEP PMID:32228226
- CCL4L2: HEP PMID:32228226
- RUMY1: HEP PMID:32228226
- IGKV2D-28 (immunoglobulin kappa variable 2D-28): HEP PMID:32228226
- ARL5B: HEP PMID:32407669
- ESPL1: HEP PMID:32228226
- CHIC1: HEP PMID:32228226
- DHCR24: HEP PMID:32228226
- IFIT1B: HEP PMID:32407669
- IGHJ5: HEP PMID:32228226
- IGLV2-5 (immunoglobulin lambda variable 2-5 (pseudogene)): HEP PMID:32228226
- SLC25A29 (solute carrier family 25 member 29): HEP PMID:32228226
- IGKV3-20: HEP PMID:32228226
- DERA: HEP PMID:32228226
- TMX1: HEP PMID:32407669
- FUT2: EXP from CTD PMID:35255492
- CTSZ: HEP PMID:32228226
- PRSS23: HEP PMID:32228226
- OTOF: HEP PMID:32228226
- ARHGAP29: HEP PMID:32228226
- KIF4A (kinesin family member 4A): HEP PMID:32228226
- IL17A: severity, IEP PMID:31986264
- TMIGD3: HEP PMID:32228226
- INKA1: HEP PMID:32228226
- SLITRK4: HEP PMID:32228226
- WFDC1: HEP PMID:32228226
- HLA-B: IAGP PMID:32424945
- EEF1A1: HEP PMID:32377375
- PTGS2: HEP PMID:32228226
- FP236383.5: HEP PMID:32228226
- ZNG1A: HEP PMID:32228226
- HTRA1: HEP PMID:32228226
- RNU1-27P: HEP PMID:32228226
- ADORA3: HEP PMID:32228226
- ZNF365: HEP PMID:32228226
- AK2: HEP PMID:32228226
- IL7: EXP from CTD PMID:31986264 | severity, IEP PMID:31986264
- IL13: severity, IEP PMID:31986264; IEP PMID:32360286
- CCR9: HEP PMID:32228226
- CXCR4: HEP PMID:32377375
- CALCA: disease progression, IEP PMID:32345579 | severity, IEP PMID:32198776; IEP PMID:32220650; IEP PMID:32365221
- LINC00299: HEP PMID:32228226
- AC012085.1: HEP PMID:32228226
- AGTR1: IMP PMID:32228222
- ARHGEF35: HEP PMID:32228226
- ALDH9A1: HEP PMID:32228226
- IGHV3-73: HEP PMID:32228226
- ANGPTL6: HEP PMID:32228226
- MCL1: HEP PMID:32377375
- IFIH1: HEP PMID:32407669
- CTSD: HEP PMID:32228226; IEP PMID:39861814
- LINC02723 (long independently transcribed non-coding RNA 2723): HEP PMID:32228226
- IGHV3-21: HEP PMID:32228226
- GFAP: IEP PMID:33743046 | disease progression, IEP PMID:32546655
- CAPG: HEP PMID:32228226
- IFNAR2: EXP from CTD PMID:33307546
- CAPNS1: HEP PMID:32228226
- CRP: EXP from CTD PMID:32534021 | disease progression, IEP PMID:32345579 | severity, IEP PMID:32125452; IEP PMID:32181911; IEP PMID:32198776; 7 more
- TMEM123: HEP PMID:32407669
- LGALS9B: HEP PMID:32228226
- AKAP5: HEP PMID:32228226
- PLP2: HEP PMID:32228226
- DHRS4: HEP PMID:32228226
- MGST1: HEP PMID:32228226
- IGLV3-19: HEP PMID:32228226
- LINC00944: HEP PMID:32228226
- CCL8: HEP PMID:32407669; IEP PMID:32416070
- IGHJ4 (immunoglobulin heavy joining 4): HEP PMID:32228226
- SGCD: HEP PMID:32228226
- GSTM1: HEP PMID:32228226
- PAPSS1 (3'-phosphoadenosine 5'-phosphosulfate synthase 1): HEP PMID:32228226
- FH: HEP PMID:32228226
- DOCK1: HEP PMID:32228226
- SIRPD: HEP PMID:32228226
- C3AR1: HEP PMID:32228226; HEP PMID:32407669
- TIMP4: HEP PMID:32228226
- IGFBP2: HEP PMID:32228226
- ME1: HEP PMID:32228226
- SAP30: HEP PMID:32228226
- MGC16275: HEP PMID:32228226
- FAR2-AS1: HEP PMID:32228226
- GLRX: HEP PMID:32228226
- IFTAP: HEP PMID:32228226
- CTSS: IEP PMID:39861814
- LAP3: HEP PMID:32228226
- CIRSR: HEP PMID:32407669
- CCR1: HEP PMID:32407669
- PABPC1: HEP PMID:32377375
- CD2AP: HEP PMID:32407669
- TAGAP: HEP PMID:32377375
- EPHB2: HEP PMID:32228226
- HLA-A: HEP PMID:32377375
- TMPRSS4: EXP from CTD PMID:32404436
- PDGFC: HEP PMID:32228226
- A2M-AS1: HEP PMID:32228226
- ARHGAP23: HEP PMID:32228226
- PALS2: HEP PMID:32228226
- Z94721.3: HEP PMID:32228226
- IGHV3-7: HEP PMID:32228226
- TP53I3: HEP PMID:32228226
- IGKV1-12: HEP PMID:32228226
- VDAC1: HEP PMID:32228226
- IGHV3-20: HEP PMID:32228226
- ACCS: HEP PMID:32228226
- RN7SL138P: HEP PMID:32228226
- CD68: HEP PMID:32377375
- AURKA: HEP PMID:32228226
- KIF3A: HEP PMID:32228226
- AIMP2: HEP PMID:32228226
- MRC1: HEP PMID:32228226
- ZNF574: HEP PMID:32228226
- FP671120.6: HEP PMID:32228226
- CFH: severity, IAGP PMID:32747830
- CAT: HEP PMID:32228226
- AK2P1: HEP PMID:32228226
- TMEM106A: HEP PMID:32228226
- MMP8: IEP PMID:32696007
- UBC: HEP PMID:32377375
- LLGL2: HEP PMID:32228226
- TNFRSF17: HEP PMID:32228226
- SMAD1: HEP PMID:32228226
- ATP6V1F: HEP PMID:32228226
- SLC45A3: HEP PMID:32228226
- PAX8 (paired box 8): HEP PMID:32228226
- AK4: HEP PMID:32228226
- DUSP1: HEP PMID:32377375
- FER1L4: HEP PMID:32228226
- PRSS30P: HEP PMID:32228226
- LIPA: HEP PMID:32228226
- SH2D2A: HEP PMID:32228226
- IRF5: HEP PMID:32228226
- CEP55: HEP PMID:32228226
- IGHV4-4: HEP PMID:32228226
- MYBL1: HEP PMID:32228226
- TRPM2: HEP PMID:32228226
- AC020659.1: HEP PMID:32228226
- SLC35A5: HEP PMID:32228226
- RNVU1-7: HEP PMID:32228226
- IGHV3-74: HEP PMID:32228226
- G0S2: HEP PMID:32228226
- LOC107983987: HEP PMID:32228226
- MMP19: HEP PMID:32228226
- NRG1: HEP PMID:32228226
- TNFRSF13C: HEP PMID:32407669
- SIGLEC16: HEP PMID:32228226
- BDH1: severity, IEP PMID:32456948
- FADS1: HEP PMID:32228226
- CACNA2D2: HEP PMID:32228226
- PRDX3: HEP PMID:32228226
- WASF1: HEP PMID:32228226
- KIF20A: HEP PMID:32228226
- CTSL: HEP PMID:32228226; IEP PMID:39861814
- RENBP: HEP PMID:32228226
- GSTZ1: HEP PMID:32228226
- CD247 (CD247 molecule): HEP PMID:32228226
- SDC4 (syndecan 4): HEP PMID:32228226
- RAB13: HEP PMID:32228226
- IGKV1-16: HEP PMID:32228226
- CORO2B: HEP PMID:32228226
- MCM2: HEP PMID:32228226
- C1GALT1: HEP PMID:32407669
- C3: severity, IAGP PMID:32747830; IEP PMID:32434211
- HLA-DQB2: HEP PMID:32228226
- AC253572.1: HEP PMID:32228226
- FTH1: severity, IEP PMID:32365221; IEP PMID:32406594
- SDC1: HEP PMID:32228226
- SEC23B: HEP PMID:32228226
- PHACTR4: HEP PMID:32407669
- IGLC2: HEP PMID:32228226
- GRHPR: HEP PMID:32228226
- KIF18B: HEP PMID:32228226
- RPH3A: HEP PMID:32228226
- ZNF528-AS1: HEP PMID:32228226
- EEF2: HEP PMID:32377375
- MMP23A: HEP PMID:32228226
- LAMC1: HEP PMID:32228226
- TCN2: HEP PMID:32228226
- DYNLL1: HEP PMID:32228226
- NAIP: HEP PMID:32228226
- MAPK6: HEP PMID:32228226
- OPLAH: HEP PMID:32228226
- CCDC200: HEP PMID:32228226
- ERLIN1: HEP PMID:32228226
- RNU1-3: HEP PMID:32228226
- CHRFAM7A: HEP PMID:32228226
- CXCR1: HEP PMID:32407669
- DAPP1: HEP PMID:32407669
- TRIM71: HEP PMID:32228226
- GABARAPL1: HEP PMID:32377375
- BATF2: HEP PMID:32228226
- IRF4: HEP PMID:32377375
- ESR2: HEP PMID:32228226
- SQOR: HEP PMID:32228226
- IL10RA: HEP PMID:32407669
- UICLM: HEP PMID:32228226
- RMI1: HEP PMID:32228226
- SEMA4C: HEP PMID:32228226
- AC130689.1: HEP PMID:32228226
- MATK: HEP PMID:32228226
- ALDH1L2: HEP PMID:32228226
- IGKV1-9: HEP PMID:32228226
- UPK3B: HEP PMID:32228226
- GPR68 (G protein-coupled receptor 68): HEP PMID:32228226
- B3GAT1-DT: HEP PMID:32228226
- ZBTB43: HEP PMID:32228226
- ARVCF: HEP PMID:32228226
- LTAP1: HEP PMID:32228226
- MCEMP1: HEP PMID:32228226
- SERPINB10: HEP PMID:32228226
- NOL3: HEP PMID:32228226
- HLA-C: HEP PMID:32377375; IAGP PMID:32424945
- MAFB: HEP PMID:32228226
- BEGAIN: HEP PMID:32228226
- NDUFS4: HEP PMID:32228226
- PER3 (period circadian regulator 3): HEP PMID:32228226
- ELL2: HEP PMID:32228226
- EZH2: HEP PMID:32228226
- IKZF2: HEP PMID:32228226
- COPB2: HEP PMID:32228226
- RNU1-28P (RNA, U1 small nuclear 28, pseudogene): HEP PMID:32228226
- C16orf54: HEP PMID:32228226
- AC068587.4: HEP PMID:32228226
- GOLM1: HEP PMID:35923315
- SORT1 (sortilin 1): HEP PMID:32228226
- MARCO: HEP PMID:32228226
- B3GAT1 (beta-1,3-glucuronyltransferase 1): HEP PMID:32228226
- SNORA73B: HEP PMID:32228226
- RPL31P62: HEP PMID:32228226
- VEGFA: severity, IEP PMID:31986264
- NETO2: HEP PMID:32228226
- PMAIP1: HEP PMID:32377375; HEP PMID:32407669
- OLFML2A: HEP PMID:32228226
- AC026124.2: HEP PMID:32228226
- LDHA: HEP PMID:32228226
- LTA4H: HEP PMID:32228226
- NEO1: HEP PMID:32228226
- ATP11A (ATPase phospholipid transporting 11A): EXP from CTD PMID:35255492
- MGME1: HEP PMID:32228226
- ALG14: HEP PMID:32228226
- PDGFD: HEP PMID:32228226
- TMTC2: HEP PMID:32228226
- GASK1B-AS1 (GASK1B antisense RNA 1): HEP PMID:32228226
- RSAD2: HEP PMID:32407669
- SIL1 (SIL1 nucleotide exchange factor): HEP PMID:32228226
- C1orf115: HEP PMID:32228226
- LINC03014: HEP PMID:32228226
- HSD17B4: HEP PMID:32228226
- ACVRL1: HEP PMID:32228226
- AL645608.2: HEP PMID:32228226
- SPTLC2 (serine palmitoyltransferase long chain base subunit 2): HEP PMID:32228226
- BMPR1A: HEP PMID:32228226
- CXCL2: HEP PMID:32407669; IEP PMID:32416070
- AL359636.2: HEP PMID:32228226
- EPS8: HEP PMID:32228226
- AL359962.3: HEP PMID:32228226
- COLGALT2: HEP PMID:32228226
- ACO2: HEP PMID:32228226
- SLC16A1: HEP PMID:32228226
- PRR11: HEP PMID:32228226
- TGFBR3: HEP PMID:32228226
- CLTCL1: HEP PMID:32228226
- RAB20: HEP PMID:32228226
- PNRC1: HEP PMID:32377375
- IGHV4-31: HEP PMID:32228226
- SELL: HEP PMID:32407669
- FGL2: HEP PMID:32407669
- CCR7: HEP PMID:32377375
- IL2RA: EXP from CTD PMID:32026671 | severity, IEP PMID:32164089; IEP PMID:32297828; IEP PMID:32365221
- IGHV3-64: HEP PMID:32228226
- LZTFL1: EXP from CTD PMID:32558485
- SIGLEC12: HEP PMID:32228226
- SERPINA1: IAGP from ClinVar PMID:10194472
- RUNX3: HEP PMID:32228226
- AL365203.2: HEP PMID:32228226
- AUTS2: HEP PMID:32228226
- SKA1: HEP PMID:32228226
- SRD5A1: HEP PMID:32228226
- CTSB: HEP PMID:32228226
- CCR3: HEP PMID:32228226
- TCL1A: HEP PMID:32377375
- CCL5: severity, IEP PMID:32427582
- IGHV4-39: HEP PMID:32228226
- TDRD9: HEP PMID:32228226
- IGKV2-30: HEP PMID:32228226
- PRELID1 (PRELI domain containing 1): HEP PMID:32228226
- DDIT4: HEP PMID:32228226
- ZWINT: HEP PMID:32228226
- MYDGF: HEP PMID:32228226
- SAPCD2: HEP PMID:32228226
- HLA-DRB6: HEP PMID:32228226
- CRIP2: HEP PMID:32228226
- AC010894.4: HEP PMID:32228226
- PCGF5: HEP PMID:32407669
- EEF1A1P3: HEP PMID:32228226
- ITM2A: HEP PMID:32228226
- IGKV1-5: HEP PMID:32228226
- TTK: HEP PMID:32228226
- ADORA2A-AS1: HEP PMID:32228226
- RAPH1: HEP PMID:32228226
- ZFP36L2: HEP PMID:32377375
- IGKV1D-8: HEP PMID:32228226
- IL10RB: EXP from CTD PMID:35255492
- COL6A2: HEP PMID:32228226
- NBPF13P: HEP PMID:32228226
- CSRNP1: HEP PMID:32407669
- CBR1: HEP PMID:32228226
- IGLV1-44: HEP PMID:32228226
- SAMSN1: HEP PMID:32407669
- NEFL: IEP PMID:33743046 | severity, IEP PMID:32546655; IEP PMID:33369818; IEP PMID:33377539
- AL031283.1: HEP PMID:32228226
- TNFSF12: HEP PMID:32407669
- GPNMB: HEP PMID:32228226
- ZBTB32: HEP PMID:32228226
- IGKV1D-33 (immunoglobulin kappa variable 1D-33): HEP PMID:32228226
- GPX1: HEP PMID:32228226
- FAM169A: HEP PMID:32228226
- DLGAP5: HEP PMID:32228226
- TSC22D3: HEP PMID:32377375
- MSC: HEP PMID:32228226
- AHNAK: HEP PMID:32377375
- SLCO4A1: HEP PMID:32228226
- CEBPA: HEP PMID:32228226
- RASGEF1B: HEP PMID:32228226
- SCARB2: HEP PMID:32228226
- CXCL16: IEP PMID:32416070
- KIF15 (kinesin family member 15): HEP PMID:32228226
- ZDHHC11B: HEP PMID:32228226
- NME1: HEP PMID:32228226
- RNU1-2: HEP PMID:32228226
- MIR3648-2: HEP PMID:32228226
- ALCAM: HEP PMID:32228226
- MMP2: IEP PMID:32696007
- ABO: EXP from CTD PMID:32558485 | susceptibility, IAGP PMID:32379894
- TBC1D2: HEP PMID:32228226
- C1QB: HEP PMID:32228226
- TRDJ1: HEP PMID:32228226
- CHI3L1: HEP PMID:32228226
- MICA: severity, IEP PMID:35481955
- LRRC43: HEP PMID:32228226
- DRC8: HEP PMID:32377375
- IGKV1-8: HEP PMID:32228226
- CR392039.1: HEP PMID:32228226
- IGHV3-48: HEP PMID:32228226
- SNORA75: HEP PMID:32228226
- GZMB: IEP PMID:32696007
- IGKV1D-39: HEP PMID:32228226
- TCN1: HEP PMID:32228226
- IGLV4-69: HEP PMID:32228226
- MICU1: HEP PMID:32228226
- BLVRA: HEP PMID:32228226
- ARHGAP12: HEP PMID:32407669
- RNF138: HEP PMID:32407669
- AC007952.4: HEP PMID:32228226; HEP PMID:32377375
- IGLV10-54: HEP PMID:32228226
- ICAM5: EXP from CTD PMID:35255492; HEP PMID:32228226
- IGHV1-69D: HEP PMID:32228226
- TK1 (thymidine kinase 1): HEP PMID:32228226
- FN1: HEP PMID:32228226
- AL365475.1: HEP PMID:32228226
- PPARGC1B: HEP PMID:32228226
- ITGB8: HEP PMID:32228226
- SLC43A3: HEP PMID:32228226
- ATP5PB: HEP PMID:32228226
- GAA: HEP PMID:32228226
- TEX2: HEP PMID:32228226
- ANGPT2 (angiopoietin 2): severity, IEP PMID:32458111
- FAAHP1: HEP PMID:32228226
- LCNL1: HEP PMID:32228226
- SEPTIN10: HEP PMID:32228226
- CDC20: HEP PMID:32228226
- CD8A: IEP PMID:32898168 | exacerbates, ISO PMID:32991819 | severity, IEP PMID:32427582
- EFNA5: HEP PMID:32228226
- PYCR1: HEP PMID:32228226
- IL4: severity, IEP PMID:31986264
- IGHV2-5: HEP PMID:32228226
- IGKJ4: HEP PMID:32228226
- CDC6: HEP PMID:32228226
- IGLJ3: HEP PMID:32228226
- JAK2: HEP PMID:32228226

Genes annotated directly: IAGP from ClinVar (5):
FAM13A, TNFRSF1B, DSP, TOLLIP, TLR2

Shown not to apply (3):
- ACE : no association, IAGP PMID:32386188
- GC : no association, IAGP PMID:32770768
- FUT2 : no association, IAGP PMID:36873632

Further genes annotated to more specific terms (10):
- CHRNA5 (cholinergic receptor nicotinic alpha 5 subunit)
- VDR (vitamin D receptor)
- HBB (hemoglobin subunit beta)
- TICAM1 (TIR domain containing adaptor molecule 1)
- MIR320A (microRNA 320a)
- IFI27L1 (interferon alpha inducible protein 27 like 1)
- MIR320B1 (microRNA 320b-1)
- TBK1 (TANK binding kinase 1)
- MIR320C1 (microRNA 320c-1)
- ADAM33 (ADAM metallopeptidase domain 33)

Identifier: DOID:0080600
Synonyms: 2019-nCoV infection; 2019 Novel Coronavirus (2019-nCoV); COVID19; SARS-CoV-2 infection
Parent terms: is a Coronavirus infectious disease
Child terms with annotated genes: critical COVID-19 (2); severe COVID-19 (15); X-Linked immunodeficiency 74 (1)
